R2_hyp
Caenorhabditis elegans, Alliance of Genome Resources curated wild-type expression

Ray 2 hypodermal cell, fuses with other ray hypodermal cells to form the tail seam

Identifier: WBbt:0004796
Parent terms: is a set precursor
Child terms with annotated genes: R2L_hyp (1); R2R_hyp (1)

Genes expressed here (4):
- dpy-11 (Thioredoxin-related transmembrane protein 1): (Nematoda Life Stage, in situ reporter) PMID:11874914
- eff-1 (Protein kinase domain-containing protein): (Nematoda Life Stage, in situ reporter) PMID:11879640
- mab-20 (Semaphorin-2A): (Nematoda Life Stage, in situ reporter) PMID:10648234
- plx-1 (Sema domain-containing protein): (Nematoda Life Stage, in situ reporter) PMID:11959816; (Nematoda Life Stage, in situ reporter) PMID:15073148

Further genes annotated to more specific terms (1):
- lin-29 (C2H2-type domain-containing protein;Zinc finger transcription factor lin-29)
